UDP-N-acetylgalactosamine diphosphorylase activity
Gallus gallus, Gene Ontology annotations

Catalysis of the reaction: UTP + N-acetyl-alpha-D-galactosamine 1-phosphate = diphosphate + UDP-N-acetyl-D-galactosamine.

Identifier: GO:0052630
Synonyms: N-acetylgalactosamine 1-phosphate uridylyltransferase; N-acetylgalactosamine-1-phosphate uridyltransferase activity; UDP-acetylgalactosamine pyrophosphorylase activity; UDP-GalNAc pyrophosphorylase activity; UDP-N-acetylgalactosamine pyrophosphorylase activity; uridine diphosphate-N-acetylgalactosamine pyrophosphorylase activity
Parent terms: is a uridylyltransferase activity
Aspect: molecular function
Evidence codes: IEA electronic annotation

Genes annotated directly (1):
- UAP1 (UDP-N-acetylglucosamine pyrophosphorylase 1): enables, IEA
